Organism: Homo sapiens
Source: miEAA, miRBase Seed family mature

microRNAs (1):
- hsa-miR-3973

microRNA set: CAAAGUA
